# Charcot-Marie-Tooth disease type 4H

Organism: Rattus norvegicus
Source: Rat Genome Database disease ontology annotations
Evidence codes: ISO sequence orthology; ISS sequence or structural similarity

A Charcot-Marie-Tooth disease type 4 that has material basis in mutations in the gene encoding frabin (FGD4).

Genes annotated directly (1):
- Fgd4 (FYVE, RhoGEF and PH domain containing 4): ISO from CTD; ISO from OMIM; ISO from ClinVar PMID:17564959; 1 more

Identifier: DOID:0110192
Synonyms: Charcot-Marie-Tooth disease, autosomal recessive, type 4H; Charcot-Marie-Tooth disease, demyelinating, autosomal recessive, type 4H; Charcot-Marie-Tooth disease, demyelinating, type 4H; Charcot-Marie-Tooth neuropathy, type 4H; CMT4H; FGD4-RELATED CONDITION
Parent terms: is a Charcot-Marie-Tooth disease type 4; is a autosomal recessive disease
